absent celiac artery
Mus musculus, Mouse Genome Informatics, Mammalian Phenotype annotations of single-gene genotypes

absence of the short, thick trunk which arises from the front of the abdominal aorta immediately below the aortic opening in the diaphragm

Identifier: MP:0013855
Synonyms: absent celiac trunk; absent coeliac artery; absent coeliac trunk; absent coeliaco-mesenteric trunk; absent Haller's tripus
Parent terms: is a abnormal celiac artery morphology

Genes whose perturbation gives this phenotype (5):
- Chtop (chromatin target of PRMT1): Chtop<tm1a(EUCOMM)Wtsi>/Chtop<tm1a(EUCOMM)Wtsi>
- Ehbp1l1 (EH domain binding protein 1-like 1): Ehbp1l1<tm1a(EUCOMM)Wtsi>/Ehbp1l1<tm1a(EUCOMM)Wtsi>
- H13 (histocompatibility 13): H13<tm1b(KOMP)Wtsi>/H13<tm1b(KOMP)Wtsi>
- Psph (phosphoserine phosphatase): Psph<tm1a(EUCOMM)Hmgu>/Psph<tm1a(EUCOMM)Hmgu>
- Sh3pxd2a (SH3 and PX domains 2A): Sh3pxd2a<tm1b(EUCOMM)Wtsi>/Sh3pxd2a<tm1b(EUCOMM)Wtsi>
